GO term: CDP-diacylglycerol-glycerol-3-phosphate 3-phosphatidyltransferase activity
Species: Saccharomyces cerevisiae S288C
Database: Gene Ontology annotations
Description: Catalysis of the reaction: sn-glycerol 3-phosphate + CDP-diacylglycerol = 3-(3-sn-phosphatidyl)-sn-glycerol 1-phosphate + CMP + H+.
Identifier: GO:0008444
Parent terms: is a CDP-alcohol phosphatidyltransferase activity
Aspect: molecular function
Evidence codes: IBA biological aspect of ancestor; IEA electronic annotation; IMP mutant phenotype; RCA reviewed computational analysis

Genes annotated directly (1):
- PGS1 (CDP-diacylglycerol--glycerol-3-phosphate 3-phosphatidyltransferase): enables, IMP PMID:9545322; IEA; IBA; RCA (part of phospholipid biosynthetic process; occurs in mitochondrion; has input CDP-diacylglycerol; has input sn-glycerol 3-phosphate(2-); has output hydron); 1 more
